Organism: Caenorhabditis elegans
Source: WormEnrichr library GO Biological Process AutoRIF Predicted zscore
Set type: genes predicted for the term from their co-expression with genes already linked to it

Genes (200):
C02B10.3, egl-30, myrf-2, C05E11.3, grdn-1, F54C8.6, hlb-1, ephx-1, nab-1, shn-1, rig-3, clc-8, daf-3, cutl-28, dip-2, mig-15, C29H12.6, efn-2, syd-2, gid-2, C14A11.2, B0198.3, ldb-1, daf-19, T19C4.1,
lrch-1, dep-1, nrx-1, F52G3.1, T28D6.4, Y39G10AR.11, F28E10.1, T14B1.1, gogo-1, zfp-1, chts-1, max-1, F53B3.5, lin-17, Y64G10A.7, attf-4, cam-1, frm-3, W06H8.6, bam-2, apl-1, unc-44, set-19, cutl-26, tol-1,
inx-1, ajm-1, F14B8.5, toca-1, ceh-48, Y43F8C.3, F07A5.4, ddr-2, chd-7, nep-16, atf-2, tag-278, eri-12, K09F5.6, F54E4.3, jmjd-3.1, exc-7, mab-20, ddr-1, osg-1, cbp-1, cdh-1, klc-2, F47G4.4, crb-1,
rrc-1, jac-1, clec-78, slo-1, syd-9, atgp-1, ceh-6, dpy-21, col-76, C08G9.2, syg-1, alg-1, ifa-3, F10G8.8, D2005.6, plx-2, dyf-7, unc-115, ptr-25, snf-1, zoo-1, che-3, unc-70, unc-2, fln-2,
C35E7.4, ncx-3, dys-1, sma-9, W01C8.5, lgl-1, mig-10, egl-19, C11E4.6, sup-12, syd-1, F43B10.1, ebax-1, nlr-1, Y73F8A.5, ncam-1, vab-3, dlg-1, ceh-20, sax-3, ptrn-1, syg-2, aex-3, rga-2, unc-73,
F46H5.4, madd-2, F33G12.6, egl-46, ptrg-1, unc-5, tln-1, unc-53, che-2, ZK287.1, let-526, bug-1, pros-1, cdh-9, aat-3, F25F8.1, ttx-1, hmr-1, ttbk-7, rhgf-2, clc-6, jph-1, cpna-5, scd-1, R03H10.2,
lad-2, dex-1, jnk-1, mapk-15, tsp-17, Y97E10AR.1, ltd-1, miz-1, F42C5.9, W03G11.4, nsy-4, zfh-2, acy-1, cfi-1, unc-83, F11D5.1, rsf-1, zag-1, C06B8.7, Y67D8C.9, ten-1, cdh-3, agr-1, rig-1, gap-2,
lin-59, ttyh-1, spc-1, fmil-1, fmi-1, F26F12.3, sad-1, eva-1, ptp-1, unc-6, hst-3.2, sdn-1, igcm-1, unc-33, F14B4.1, magi-1, lrk-1, apa-2, hbl-1, rpm-1, ctbp-1, ptp-3, mig-38, sup-37, F38B6.6

Gene list: sensory neuron axon guidance (GO:0097374)
